Organism: Xenopus tropicalis
Source: Alliance of Genome Resources disease annotations
Evidence codes: IEA electronic annotation

Associated genes (1):
- rbbp7 (retinoblastoma binding protein 7): implicated via orthology, IEA based on RBBP7 (Hsa)

Disease: X-linked spermatogenic failure 9
A spermatogenic failure that is characterized by male infertility due to nonobstructive azoospermia resulting from maturation arrest that has material basis in hemizygous mutation in the RBBP7 gene on chromosome Xp22.
Identifier: DOID:0061177
Synonyms: SPGFX9
Parent terms: is a X-linked recessive disease; is a spermatogenic failure
